# neurodevelopmental disorder with seizures, hypotonia, and variable spasticity

Organism: Rattus norvegicus
Source: Alliance of Genome Resources disease annotations
Evidence codes: IEA electronic annotation

An autosomal recessive intellectual developmental disorder characterized by global developmental delay with limited or no speech, intellectual disability, ataxia-dystonia, and epilepsy that has material basis in homozygous mutation in the PGBD5 gene on chromosome 1q42.

Associated genes (1):
- Pgbd5 (piggyBac transposable element derived 5): implicated via orthology, IEA based on PGBD5 (Hsa)

Identifier: DOID:0070696
Synonyms: NEDSHS
Parent terms: is a autosomal recessive intellectual developmental disorder; is a epilepsy; is a Muscle Hypotonia; is a Muscle Spasticity
